Structure: forelimb joint
Species: Mus musculus
Database: Alliance of Genome Resources curated wild-type expression
Identifier: EMAPA:19204
Parent terms: is a limb joint; part of forelimb
Child terms with annotated genes: elbow joint (6); shoulder joint (1); radio-carpal joint (1); hand joint (44)
Aspect: anatomical structure

Genes expressed here (11):
- Chrdl1 (chordin-like 1): (TS21, RNA in situ) PMID:11401399
- Col6a1 (collagen, type VI, alpha 1): (TS21, RNA in situ) PMID:8853993
- Egr1 (early growth response 1): (TS25, RNA in situ) PMID:2351070
- Gas2 (growth arrest specific 2): (TS22, RNA in situ) PMID:10049561
- Gdf5 (growth differentiation factor 5): (TS24, RNA in situ) PMID:19235716; (TS21, RNA in situ) PMID:28169396
- Gsc (goosecoid homeobox): (TS21, RNA in situ) PMID:9566956
- Htra1 (HtrA serine peptidase 1): (TS21, RNA in situ) PMID:14973287
- Kcnj15 (potassium inwardly-rectifying channel, subfamily J, member 15): (TS22, RNA in situ) PMID:10906485
- Ofd1 (OFD1, centriole and centriolar satellite protein): (TS24, RNA in situ) PMID:20920500
- Sulf2 (sulfatase 2): (TS24, RNA in situ) PMID:18213582
- Tppp3 (tubulin polymerization-promoting protein family member 3): (TS24, RNA in situ) PMID:19235716

Further genes annotated to more specific terms (47):
9530018H14Rik, Ano6, Barx2, Bmp2, Boc, Ccn4, Cdon, Cyp26b1, Dbx2, Dcx, Dkk3, Ecm1, Fmod, Foxd2, Gli1, Glis1, Hoxa13, Hoxd11, Hoxd12, Hoxd13, Igf1r, Igfbp3, Irx1, Irx2, Kmt2c,
Matn3, Met, Nell2, Ntn1, Osmr, Osr1, Osr2, Pclaf, Robo1, Robo2, Scx, Sfrp1, Sfrp2, Slit3, Sox9, Ssc5d, Stc1, Sulf1, Trps1, Wnt11, Wnt16, Zfp449
